autosomal recessive progressive external ophthalmoplegia with mitochondrial DNA deletions 2
Danio rerio, Alliance of Genome Resources disease annotations

A chronic progressive external ophthalmoplegia characterized by adult onset of progressive external ophthalmoplegia, exercise intolerance, muscle weakness, and signs and symptoms of spinocerebellar ataxia that has material basis in homozygous or compound heterozygous mutation in the RNASEH1 gene on chromosome 2p25.3.

Identifier: DOID:0111515
Synonyms: adult-onset chronic progressive external ophthalmoplegia with mitochondrial myopathy; adult-onset CPEO with mitochondrial myopathy; autosomal recessive progressive external ophthalmoplegia 2; PEOB2; RNASEH1-RELATED CONDITION
Parent terms: is a Progressive External Ophthalmoplegia with Mitochondrial DNA Deletions, Autosomal Recessive
Evidence codes: IEA electronic annotation

Associated genes (1):
- rnaseh1 (ribonuclease H1): implicated via orthology, IEA based on RNASEH1 (Hsa)
